# Dactolisib

Organism: Homo sapiens
Source: KEA3, KinomeScan library
Content: kinases bound by a drug in KINOMEscan assays

Kinases bound (16):
PIK3CD, MAP4K2, PIK3C2B, CLK1, FLT3, LTK, CDKL2, JAK2, PIK3C2G, NUAK1, PIK3CB, CLK4, MAP3K19, PIK3CA, PIK3CG, JAK1
